Gene list: GF1B 26923725 Chip-Seq HPCs Mouse
Species: Mus musculus
Database: Enrichr library ChEA 2022
Study: PMID:26923725
Set type: target genes near binding peaks of a transcription factor in ChIP experiments
Resource: https://maayanlab.cloud/chea3/

Genes (1284):
Cttnbp2nl, Lama1, Nfatc3, Usp45, Allc, Pde7a, Nrp2, Treml4, Ktn1, Edn3, Rgs14, Nedd4, Sstr1, Nf1, Klf7, E2f3, Gadd45a, Cdc50a, Ensa, Klf15, Rab11fip5, Armc6, F2r, Cubn, Klhl12,
Adpgk, Dlg1, Col25a1, Tal2, Taf7, Urod, Ifng, Bin1, Tada1, Ppm1b, Cgnl1, Uqcrc2, Ube4b, Ubxn8, Zbtb7a, Med8, St6galnac2, Arhgap31, Taco1, Rpl10a, Rad54b, Mrps33, Mylip, Gp2, Mtpn,
Peli2, Gpr88, Rnf103, A4galt, Rfx3, Cdh5, Hif1an, Cnnm1, Taf15, Kcnt2, Tmem45b, Robo3, Timm10, Olah, Zmiz2, Csad, Cdc5l, Myh8, Trim63, Adam29, Ptpn13, Gfra2, Phlda1, Nrip1, Zscan12,
Dscam, Aknad1, Maml3, Zyg11a, Ppp2r3a, B3galt2, Fos, Ankfy1, Rpl6, Rps13, Col8a1, Clic4, Alx1, Kcnj12, Casr, Gramd1b, Kctd12, Psmd4, Mrps22, Gldc, Zfyve21, Hoxb7, Egr2, Atad1, Thoc1,
Arl4a, Pdrg1, Foxo3, Naa40, Myoz3, Vsnl1, Cacna1d, Atl2, Dlg2, Srrm4, Rpl19, Gtpbp10, Zfr2, Hvcn1, Npy1r, Abhd13, Map3k1, Strbp, Trim27, Rasl11a, Ppp3cc, Nfat5, Fbxl22, Golph3, Hira,
Myo18b, Gfral, Lbr, Pdk1, Nxph3, Rnf7, Mllt1, Rbm47, Gulp1, Mmp28, Kif26b, Spg11, Apoa1, Rc3h1, Tgif1, B4galt1, Adap1, Diras2, Kank1, Sdc1, Ppp1r3c, Tlk1, Gpr153, Fat4, Trap1,
Slc25a26, Gata3, Ivd, Ascl1, Rbpms, Gadd45g, Srd5a2, Yipf1, Arrdc4, Msi2, Hoxc12, Dld, Cks2, Fggy, Klf16, Trib2, Apoh, Clec16a, Ddit4, Dppa4, Asgr2, Gsn, Has2, Ttc33, Pfn2,
Tle4, St3gal6, Lrrtm3, Spa17, Coro1c, Ankzf1, Ednra, Dnajb5, Fsip1, Pcdh19, Ndst3, Tprn, Abcc4, Gphn, Tnks, Chd7, Sp1, Met, Ddost, Fgf7, Psmc4, Ttbk2, Papss1, Susd4, Marcks,
Gpr160, Nat1, Sox4, Sik3, Plekhn1, Hdac4, Plk3, Pi4kb, Dock8, Taok1, Ap1s3, Rgma, Rap2b, Rpl38, Slc36a1, Rap2a, Ablim1, Pla2g4b, Rfx4, Myh10, Hhipl1, Slc16a4, Mlh1, Tbc1d22a, Twist2,
Slco3a1, Ankrd33, Ripk4, Dlat, Dpysl3, Stt3b, Sulf2, Lima1, Sh3bp4, Meox1, Serbp1, Cacna2d2, Dnm3, Eif3i, Galnt11, Glrx3, Ube3b, Slco2a1, Tmprss5, Fbxo46, Zfhx4, Atp6v1b2, Mtx2, Slc39a13, C1ql1,
Trpm8, Btbd7, Dctn6, Il12a, Lrp8, Fancc, Map3k7, Akna, Odc1, Sik1, Zc3h7a, Tiam1, Bhlha15, Eif4h, Tbc1d2b, Pcdh10, Nol11, Nckap1l, Celsr2, Nfe2l2, Fahd2a, Spag1, Wif1, Grb2, Sycn,
Tox3, Insm1, Vcan, Capza2, Adam12, Trio, Gss, Trim44, Ptgs2, Lyplal1, Oca2, Acat1, Bend3, Armc2, Tmem14a, Smyd3, Zeb2, Etv4, Arap3, Iqsec3, Pla2g2f, Wwox, Ralgapa2, Nuak1, Sh3pxd2b,
Otp, Hsph1, Cdc6, Xirp2, Igf2bp1, Glp1r, Ypel5, Zpbp2, Myo3b, Rph3al, Elfn1, Rft1, Csnk1a1, Vax1, Rbpms2, Epha4, Noto, Prss38, Tm2d1, Elmo1, Pcbp1, Trpv3, Rnf144b, Golga4, Sufu,
Ttc23l, Pogk, Kcnv2, Ulk3, Parm1, Cdkn2aip, Psmg1, Pcmtd1, Atp1a1, Pard6g, Ambp, Stard4, Nkx6-1, Lcor, Fam181b, Socs1, Rheb, Hmgn5, Chrnb4, Rbm18, Xpnpep1, Mrpl1, Tbx3, Kif11, Slc12a7,
Klf12, Kremen1, Llgl2, Lrp12, Utp18, Pank2, Slc39a8, Pet117, Slc44a4, Rasa3, Mchr1, Raver2, Terf1, Zfyve27, Panx3, Zer1, Matn1, Ccdc18, Slitrk1, Myo7b, Csnk1g1, Ces1g, Krabd3, Atic, Adk,
Fscn1, Prox2, Ube2h, Pkp4, Uqcrfs1, Gata4, Sall1, Bloc1s2, Mro, Prtg, Rps29, Glce, Snd1, Mcm10, Ccnyl1, Ifit3, Chd1, Cdc42se2, Eri3, Mier3, Frk, Bmp5, Dgki, Mthfsd, Dusp19,
Sp140, Plcl1, Hhex, Clec3b, Vamp3, Vav2, Uck1, Smagp, Fam110b, Rapgef3, Spats1, Dyrk2, Tnfrsf19, Tmc3, Cd109, Insrr, Ube2r2, Znrf3, Slc22a14, Rala, Gosr1, Auh, Baz1b, Tbc1d1, Rdm1,
Nek8, Ccnd3, St3gal1, Spen, Nmd3, Klhl17, Myl3, Tspan10, Nkain3, Cnnm3, Msh4, Prg4, Pcdhac1, Optc, Sema4d, Piwil4, Ccdc112, Atg5, Ncs1, Tgfbr3, Mdm2, Wdr48, Ripk2, Mphosph6, Cenpa,
Ebp, Gpr55, Cdh15, Galr1, Nfia, Cacng2, Htr1a, Yap1, Malt1, Phax, Pcid2, Blk, Fank1, Dsn1, Pkd1, Prkd1, Ccdc54, P2ry1, S100a8, Ctla4, Tlr5, Patl1, Il13, Tnfrsf8, Sorcs2, Arid1b,
Tns4, Ercc1, Cd180, Htr7, Mtnr1a, Rit1, Rab33b, Pim3, Fhit, Llgl1, Aarsd1, Dtd1, Ube3c, Ipcef1, Caps2, Sfpq, Rgs10, Auts2, Tec, Ipo11, Map2k5, Oxtr, Ube4a, Senp5, Plxnc1,
Aldh8a1, Btnl4, Efnb2, Rims2, Cryz, Klf2, Ccdc43, Npvf, Hnf4a, Urb2, Clspn, Ranbp9, Cbx6, Peli1, Sec14l2, Ptgdr, Msra, Lmbrd2, Ppp1r14a, Msh2, Cmtm4, Tll1, Senp8, Chchd5, Sync,
Pdf, Id3, Cpm, Dynll2, Nab1, Gmppa, Cars2, Cyp17a1, Ccdc90b, Sec23ip, Abra, Erg, Gja1, Amot, Dscaml1, Prickle2, Fzd9, Ercc3, Cdc37l1, Nek6, Gjd2, Dpysl5, Arl6, Prokr1, Satb2,
Smpd1, Dnmt3a, Ncaph, Ift56, Agtpbp1, Peg10, Treh, Atp6v1c1, Ctdspl, Lif, Tbl2, Aph1b, Coch, Mbp, Prg2, Slc45a1, Mctp2, Kcnc2, Fam47e, Adnp, Bcl2l1, Mast4, Nek5, Nufip1, Neil3, Tanc2,
Dok2, Lpcat2, Cpsf2, Exoc6b, Gorasp2, Wdsub1, Raph1, Riok2, Atxn7l2, Pram1, Prpsap2, Sar1b, Tmem39b, Rbms1, Duoxa1, Ubp1, Phpt1, Anks1b, Ift70b, Ccdc158, Tmod1, Fancg, Tns1, Znhit6, Bcas1,
Cdan1, Shroom3, Impg1, Fam98b, Ccnd2, Tra2a, Dynlrb2, Nfkb2, Wipf3, Cdkl3, Shisa6, Ccr2, Pdha2, Psme3, Ap1s1, Kcnma1, Adcy9, Dpp10, Grpel1, Pex5, Oma1, Creg2, Zfpm2, Naf1, Fndc3b,
Tjp2, Cd5l, Fat1, Klc1, Ppp1cb, Spire2, Atg10, Aldh1l1, B3galt5, Ebag9, Gtf3a, Ranbp1, Myof, Cd55, Dusp15, C1ql4, Tnip1, Tnc, Evx1, Prickle1, Hsd17b2, Slc7a1, Zwint, Pde4a, Sipa1l3,
Bcl2l11, Zdhhc19, Ywhah, Afap1l2, Uggt1, Dnajc24, Tktl2, Creb5, Smad7, Ercc4, Ankdd1b, Rhod, Hcrtr1, Srcin1, B3gnt2, Itih5, Arvcf, Fat2, Rapgef2, Usp31, Smpd2, Mex3b, Dct, Dact1, Pcdhga12,
Gsr, Tsc22d1, Catsperb, Dhx35, Ptprr, Nos1, Adam32, St6gal1, Gpr135, Cd300ld, Slc44a2, Aipl1, Ubap2l, Itgb4, Foxn3, Irx5, Sh3rf3, Zbtb7b, Sphk1, Egr1, Tmem161b, Akr1d1, Scn1a, Psd3, Bptf,
Eif4enif1, Hbs1l, Nmbr, Plcg2, Cdh17, Usp38, Efna5, Pld5, Cdcp2, Tpbg, Pde11a, Eif2d, Tle6, Six2, Xpo1, Trim25, Myo9a, Capns2, Dcx, Thnsl2, Kcnj16, Phactr1, Gsg1l, Chd6, Itgb5,
Eya4, Snai2, Daglb, Pax3, Palld, Kifc1, Zfhx3, Meis3, Mr1, Pcdh17, Alkbh5, Hapln1, Atxn1, Phyhd1, Tle3, Foxl1, Tbl1xr1, Ets1, Vgll4, Zswim5, Plekha7, Taf5l, Ece1, Sec61a1, Cav3,
Pkdcc, Tom1l2, Eif2b3, Fam20c, Tmem154, Hnrnpr, Ykt6, Mex3c, Commd9, Dnm2, Slc25a17, Bid, Esrrg, Fbxw11, Tmem171, Sdc3, Sema6b, Osmr, Scx, Mrps9, Smarca5, Ccdc3, Tsnax, Phf21a, Hand1,
Cdk19, Lhx8, Shq1, Mrps10, Tbx21, Cacna1g, Fgfr1op2, Osbpl9, Hlcs, Slc19a2, Psmb7, Enc1, Rlim, Olfml2a, Ppib, Meis1, Rfx8, Itsn1, Tspyl4, N4bp2, Sorcs1, Klhl7, Grip1, Sec24d, Skap2,
Foxc1, Prpf3, Cdh13, Il15, Rpl14, Stmn4, Fkbp9, Ywhaz, Incenp, Rybp, Sdr42e1, Bach2, Rbpj, Adcy7, Kcng3, C1qa, Tmem44, St8sia3, Nbr1, Ttc8, Scrt2, Crebbp, Snrk, Ryk, Mansc1,
C2cd4b, Gpr139, Ank2, Ppp2r2a, Faim2, Hk2, Slc44a1, Il17c, Fbxl17, Irf2, Bsn, Tpx2, Tmc4, Taf1b, Grap2, Actr3b, Gimap5, Sgk1, Slc16a14, Tulp4, Sar1a, Fbxl7, Trim33, Wdr76, Nrm,
Galr3, Dbn1, Slc44a3, Mbtps1, Mab21l1, Nuf2, Fbxw7, Tln1, Rasa4, Numa1, Mylk2, Rpl35a, Teddm1a, Ets2, Ksr2, Arrdc2, Umps, Rab3c, Ggcx, Myo18a, Spata18, Map4k5, Pi16, Nin, Cpeb3,
Pklr, Ssr1, Prkca, Shb, Cdh11, Il31, Lpar3, Hcfc2, Cog6, Kcnk16, Gria3, Me1, Slc19a3, Banf2, Gja8, Cd70, Mkrn1, Plxna1, Arhgap12, Pik3ca, Rnf150, Hsf5, Sftpb, Pdgfa, Prrg1,
Hoxa13, Plk2, Hes1, Tdrd7, Smarcd2, Tcf7l2, Col5a1, Thnsl1, Tnfsf10, Ndufs7, Papolg, Suclg1, Map2k3, Tnfaip8, Lmod3, Herc1, Tada3, Sesn2, Pik3r3, Kdm4d, Mbnl2, Neo1, Unc5d, Dmrta2, Nol7,
Cdh22, Pick1, Phf12, Actr1a, Bambi, Jun, Anapc1, Gata6, Cstf2t, Mxi1, Rps24, Shisa9, Yme1l1, Dab2ip, Maea, Kcnh5, Rabep1, Duox2, Cpt2, Rsbn1, Scg3, Lctl, Aff3, Prkag3, Eppk1,
Flt1, Col9a1, Zswim6, Mon1b, Dnajc6, Snx4, Cd44, Nova2, Lhfpl1, Clvs1, Thrb, Klhdc7a, Grik3, Tshz3, Cyp26a1, Col4a1, Traf3ip2, Thsd7b, Tlr1, Dkk2, Hmgcr, Mycn, Begain, Fbxl14, Slc4a4,
Hsbp1, Dis3l2, Inpp4b, Gprin3, Pbx4, Rxra, Trafd1, Tcf7l1, Cask, Otoa, Erich1, Socs3, Ppp1r1c, Ddr1, Glt8d1, Nup54, Pdcl3, Sh3bgrl3, Lrrk1, Ppm1a, Syt13, Dpf3, Ttr, Syde2, Pbx1,
Prox1, Rufy1, Atf3, Ncapg, Sh3pxd2a, Ly86, Fam180a, Alk, Gadl1, Mlph, Uxs1, Mgmt, Aig1, Sez6l, Trim11, Pacsin3, Lpp, Atp1b2, Inmt, Depdc7, Slc30a6, Angptl3, Ubash3b, Hmgb1, Phldb2, Rnd3,
Tsga10, P2rx7, Mical3, Kdm1a, Snrpd3, Fam135a, Csk, Dio2, Grid2ip, Ctnnb1, Gmfg, Prkcd, Tmem131, Ednrb, Stab2, Larp1, Adar, Gtf2e2, Podxl, Tmpo, Rac3, Selp, Dcp1a, Ryr1, Micall2,
Chst3, Runx1, Dleu7, Tbc1d21, Cacna2d3, Klhl6, Gcnt2, Sp2, B4galt5, Brdt, Pnma1, Adam23, Slc26a6, Ddx42, Prg3, Nlk, Fam3c, Nrn1, Add3, Itgb3, Plekho1, Ddi2, Gcm1, Tnni3, Slc30a5,
Fkbp1b, Runx3, Cog3, Pfkm, Rragd, Ankrd50, Nos1ap, Tmem212, Emp2, Rfc1, Asb1, Bcas2, Ccdc88b, Emid1, Acad8, Flcn, Nsmaf, Mttp, Polr3k, Bpgm, Foxb1, Ypel1, Cog2, Eya1, Sh2d4a,
Tmed1, Ubac2, Fgf10, Rdh10, Prkag2, Dio3, Cdc14b, Nps, Eda2r, Arl14, Fhdc1, Lrrc4, Cntn2, Zfpm1, Myo10, Asap1, Pdgfc, Otud3, Dnajc12, Cdc42bpa, Sdf2, Eif3d, Pde6h, Mxd4, Acp5,
Krt222, Fpgs, Sack1h, Parp1, Ppip5k1, Ric8b, Fscb, Dok5, Dcst1, Kcnj15, Efhd1, Lrrc55, Racgap1, Sema6a, Pan3, Ddc, Jmy, Kcnk2, Get4, Dnajb2, Ccnb1, Crtac1, Ano2, Mpp3, Sertad2,
Poll, Rbms2, Gypa, Chsy1, Acsm1, Rbm19, Sertad3, Tmem232, Slc25a42, Fam167b, Ptchd3, Umod, Gcc2, Cdk7, Mid1ip1, Wdr35, Lrrc58, Vcl, Exog, Edn1, Cyp27a1, Prpf18, Rasgrf2, Pex5l, Acmsd,
Rragc, Slc38a11, Pirb, Pomc, Pmp22, Zkscan2, Arhgef2, Foxk1, Cryl1, Tac4, Edn2, Cyp26c1, Mbd3l1, Dad1, Irx6, Ap4e1, Dner, Eea1, Sgms1, Lilra5, Hgsnat, Mmp2, Hnrnpm, Cxadr, Zc3h12a,
Atg7, Zdhhc21, Lrrc25, Chmp1b, Rpl31, Atp13a1, Dlgap1, Rhbdd2, Snai1, Actbl2, Sh3d19, Paip2b, Npas3, Fgf20, Fnta, Opa1, Asah2, Ola1, Sash1, Ggt1, Phex, Arhgap23, Ube2e2, Wnt7b, Gap43,
Kdr, Tmem50a, Tusc1, Smtn, Ttll9, Dmxl1, Fam167a, Npas4, Suds3, Sytl2, Krt24, Ifngr2, Gabrb3, Angel2, Sack1d, Prep, Mthfd2, Hoxc13, Csmd3, Smad3, Phf21b, Slc25a33, Sod1, Pcgf5, Igfals,
Eid1, Rgs17, St8sia4, Nid2, Myadm, Irs2, Ccdc121, Ptpn18, Snx20, Col5a3, Cdkn2b, Mbd5, Tspan8, Vim, Nipbl, Irf8, Nrbf2, Fbxo11, Rspo3, Isl1, Gpm6b, Slc25a10, Gabrp, Rassf8, Unc119,
Dnajb8, Faf2, Tmem201, Fyttd1, Tmem229b, Srp9
